Organism: Danio rerio
Source: ZFIN single-gene phenotypes, by affected structure or process
Aspect: zebrafish anatomy

Genes whose perturbation gives this phenotype (17):
- brpf1 (bromodomain and PHD finger containing, 1): (decreased length) brpf1<b943/b943> ZDB-PUB-080515-4; (decreased length) brpf1<t20002/t20002> ZDB-PUB-080515-4; (decreased length) WT + MO1-brpf1 ZDB-PUB-080515-4; 1 more
- dcaf7 (ddb1 and cul4 associated factor 7): (decreased size) dcaf7<hi3812Tg/hi3812Tg> + MO1-dcaf7 ZDB-PUB-060616-39; (decreased size) dcaf7<hi3812Tg/hi3812Tg> ZDB-PUB-060616-39
- dlx5a (distal-less homeobox 5a): (decreased length) AB + MO1-dlx5a ZDB-PUB-100625-26
- edn1 (endothelin 1): (absent) edn1<tf216b/tf216b> ZDB-PUB-100504-15; (decreased size) edn1<tf216b/tf216b> ZDB-PUB-100504-15; (absent) edn1<tf216b/tf216b> ZDB-PUB-101122-3
- emx2 (empty spiracles homeobox 2): (decreased length) emx2<el586/el586> ZDB-PUB-170715-7; (articulated with hyomandibula) emx2<el586/el586> ZDB-PUB-170715-7
- foxc1a (forkhead box C1a): (decreased size) foxc1a<el543/el543> ZDB-PUB-180520-1
- fras1 (Fraser extracellular matrix complex subunit 1): (length) fras1<te262d/te262d> (AB) ZDB-PUB-160608-1
- fsta (follistatin a): (decreased length) fsta<el624/el624> ZDB-PUB-170715-7
- furina (furin, paired basic amino acid cleaving enzyme a): (in contact with Meckel's cartilage) furina<td204e/td204e> ZDB-PUB-101122-3; (increased length) furina<td204e/td204e> ZDB-PUB-101122-3
- gpc4 (glypican 4): (decreased volume) gpc4<fr6/fr6> ZDB-PUB-151016-16; (decreased length) gpc4<fr6/fr6> ZDB-PUB-151016-16; (decreased length) gpc4<m818/m818> ZDB-PUB-151016-16; 2 more
- hdac4 (histone deacetylase 4): (ossification premature) hdac4<aik3/aik3> (AB) ZDB-PUB-190116-6; (ossification premature) hdac4<aik3/+> (AB) ZDB-PUB-190116-6
- itga5 (integrin subunit alpha 5): (quality) itga5<b926/b926> (AB) ZDB-PUB-060503-2
- itga8 (integrin subunit alpha 8): (length) itga8<oz6/oz6> (AB) ZDB-PUB-160608-1; (length) itga8<oz6/+>; itga8<oz7/+> (AB) ZDB-PUB-160608-1; (length) itga8<b1161/b1161> (AB) ZDB-PUB-160608-1; 2 more
- l1camb (L1 cell adhesion molecule, paralog b): (absent) WT + MO2-l1camb ZDB-PUB-101122-3
- mef2ca (myocyte enhancer factor 2ca): (shortened) mef2ca<b1086/b1086> ZDB-PUB-220923-8; (decreased size) mef2ca<b1086/b1086> ZDB-PUB-191204-12; (decreased size) mef2ca<b1086/+> ZDB-PUB-191204-12
- trpm7 (transient receptor potential cation channel, subfamily M, member 7): (ossified) trpm7<j124e1/j124e1> ZDB-PUB-050413-15
- wnt5b (wingless-type MMTV integration site family, member 5b): (decreased length) wnt5b<ta98/ta98> ZDB-PUB-151016-16; (cell decreased amount) wnt5b<ta98/ta98> ZDB-PUB-151016-16

Phenotype: symplectic
The symplectic is an irregularly rod-shaped cartilage replacement bone articulating with the hyomandibular and quadrate.
Identifier: ZFA:0000692
Synonyms: symplectics
Parent terms: is a endochondral bone; part of dorsal hyoid arch
